microRNA set: MRPS18A
Species: Homo sapiens
Database: miEAA, miRTarBase mature

microRNAs (15):
hsa-miR-1238-5p, hsa-miR-218-5p, hsa-miR-2861, hsa-miR-3158-3p, hsa-miR-3926, hsa-miR-423-3p, hsa-miR-4474-3p, hsa-miR-4481, hsa-miR-4745-5p, hsa-miR-4758-5p, hsa-miR-548s, hsa-miR-663b, hsa-miR-6791-3p, hsa-miR-6829-3p, hsa-miR-7108-5p
